# Ganglion cells, Eye

Organism: Mus musculus
Source: singleCellBase
Tissue: Eye

Markers, PMID 31260032 (2):
- Pou4f2 (POU domain, class 4, transcription factor 2)
- Atoh7 (atonal bHLH transcription factor 7)

Markers, PMID 30018341 (2):
Bco2, Mmp2

Markers, PMID 30018341 (2):
- Fmo1 (flavin containing monooxygenase 1)
- Lhx9 (LIM homeobox protein 9)

Markers, PMID 30018341 (1):
Fst

Markers, PMID 30018341 (4):
- Cys1 (cystin 1)
- Kcns1 (K+ voltage-gated channel, subfamily S, 1)
- Mmp14 (matrix metallopeptidase 14 (membrane-inserted))
- Trarg1 (trafficking regulator of GLUT4 (SLC2A4) 1)

Markers, PMID 30018341 (2):
- Egln3 (egl-9 family hypoxia-inducible factor 3)
- Sostdc1 (sclerostin domain containing 1)

Markers, PMID 30018341 (3):
Cav1, Chrdl1, Pdlim5

Markers, PMID 30018341 (1):
- Pde1a (phosphodiesterase 1A, calmodulin-dependent)

Markers, PMID 30018341 (4):
- C1ql2 (complement component 1, q subcomponent-like 2)
- Tg (thyroglobulin)
- Cgh9
- Ccn4 (cellular communication network factor 4)

Markers, PMID 30018341 (2):
- Pip5k1b (phosphatidylinositol-4-phosphate 5-kinase, type 1 beta)
- Slc7a11 (solute carrier family 7 (cationic amino acid transporter, y+ system), member 11)

Markers, PMID 30018341 (1):
- Pkib (protein kinase inhibitor beta, cAMP dependent, testis specific)

Markers, PMID 30018341 (3):
- Prps2 (phosphoribosyl pyrophosphate synthetase 2)
- Stxbp6 (syntaxin binding protein 6 (amisyn))
- Tpbgl (trophoblast glycoprotein-like)

Markers, PMID 30018341 (2):
Adgrl2, Arhgap31

Markers, PMID 30018341 (2):
Amigo2, Col12a1

Markers, PMID 30018341 (1):
- Jam2 (junction adhesion molecule 2)

Markers, PMID 30018341 (3):
- Bend4 (BEN domain containing 4)
- Cmbl (carboxymethylenebutenolidase homolog)
- Wnt11 (WNT family member 11)

Markers, PMID 30018341 (1):
Creb3l2

Markers, PMID 30018341 (1):
- Nek7 (NIMA (never in mitosis gene a)-related expressed kinase 7)

Markers, PMID 30018341 (2):
- Prdm16os (Prdm16 opposite strand transcript)
- Adam7 (a disintegrin and metallopeptidase domain 7)

Markers, PMID 30018341 (5):
- Adamts5 (ADAM metallopeptidase with thrombospondin type 1 motif 5)
- Anxa11 (annexin A11)
- Esrrb (estrogen related receptor, beta)
- Lims2 (LIM and senescent cell antigen like domains 2)
- Uts2b (urotensin 2B)

Markers, PMID 30018341 (4):
Arghef26 Vcan Kcng1 Kcns3

Markers, PMID 30018341 (4):
Fes Gpx6 Neto1 Serpinb12

Markers, PMID 30018341 (4):
Fgd2, Krt81, Nab2, Tgfb3

Markers, PMID 30018341 (4):
- Adgrg6 (adhesion G protein-coupled receptor G6)
- Tiparp (TCDD-inducible poly(ADP-ribose) polymerase)
- Adora2a (adenosine A2a receptor)
- Chrnb4 (cholinergic receptor, nicotinic, beta polypeptide 4)

Markers, PMID 30018341 (4):
Cha1, Prox1, Prox1os, Runx2

Markers, PMID 30018341 (1):
Gna14

Markers, PMID 30018341 (1):
Eya2

Markers, PMID 30018341 (1):
Runx1

Markers, PMID 30018341 (3):
Nfia Gas1 Plpp3

Markers, PMID 30018341 (1):
Tafa4

Markers, PMID 30018341 (1):
- Vit (vitrin)

Markers, PMID 30018341 (1):
Trhr

Markers, PMID 30018341 (1):
Npy

Markers, PMID 30018341 (4):
Il1rapl2, Guca1b, Tff3, Mybpc3

Markers, PMID 30018341 (1):
- Zic1 (zinc finger protein of the cerebellum 1)

Markers, PMID 30018341 (4):
Gm26612, Itgb5, Ptpn22, Ttn

Markers, PMID 30018341 (3):
- Hs3st3b1 (heparan sulfate (glucosamine) 3-O-sulfotransferase 3B1)
- Frk (fyn-related kinase)
- Tnfrsf11b (tumor necrosis factor receptor superfamily, member 11b (osteoprotegerin))

Markers, PMID 30018341 (4):
- Etnppl (ethanolamine phosphate phospholyase)
- Gm11100 (predicted gene 11100)
- Sntn (sentan, cilia apical structure protein)
- Stra6 (stimulated by retinoic acid gene 6)

Markers, PMID 30018341 (1):
- Erbb4 (erb-b2 receptor tyrosine kinase 4)

Markers, PMID 30018341 (5):
Tnc Crh Ctxnd1 Crisp1 Rph3al

Markers, PMID 32620864 (2):
Pou4f2 Rbpms

Subtypes: Retinal ganglion cell (rgc)/amacrine (ac) rpcs; Retinal ganglion cells sub1; Retinal ganglion cells
Papers: Identification of Genes With Enriched Expression in Early Developing Mouse Cone Photoreceptors | Single cell transcriptome profiling of retinal ganglion cells identifies cellular subtypes | Comprehensive identification of mRNA isoforms reveals the diversity of neural cell-surface molecules with roles in retinal development and disease
